microRNA set: hsa05218 Melanoma
Species: Homo sapiens
Database: miEAA, miRWalk Pathways mature

microRNAs (210):
hsa-let-7a-5p, hsa-let-7b, hsa-let-7b-5p, hsa-let-7c-5p, hsa-let-7d-5p, hsa-let-7e-5p, hsa-let-7f-5p, hsa-let-7g-5p, hsa-miR-1-3p, hsa-miR-100-5p, hsa-miR-101-3p, hsa-miR-103a-3p, hsa-mir-106a, hsa-miR-106a-5p, hsa-mir-106b, hsa-miR-106b-5p, hsa-miR-107, hsa-miR-10a-5p, hsa-miR-10b-5p, hsa-miR-122-5p, hsa-miR-1226-3p, hsa-miR-1229-3p, hsa-miR-124-3p, hsa-miR-125a-5p, hsa-miR-125b-5p,
hsa-miR-126-3p, hsa-miR-1260b, hsa-miR-128-3p, hsa-miR-1285-3p, hsa-miR-129-5p, hsa-miR-1296-5p, hsa-miR-1303, hsa-miR-130a-3p, hsa-miR-130b-3p, hsa-miR-132-3p, hsa-miR-133a-3p, hsa-miR-133b, hsa-miR-137-3p, hsa-miR-138-5p, hsa-miR-139-5p, hsa-miR-140-5p, hsa-miR-141-3p, hsa-miR-143-3p, hsa-miR-144-3p, hsa-miR-145-5p, hsa-miR-146a-5p, hsa-miR-146b-3p, hsa-miR-146b-5p, hsa-miR-148b-3p, hsa-miR-149-3p,
hsa-miR-149-5p, hsa-miR-150-5p, hsa-miR-152-3p, hsa-miR-155-5p, hsa-miR-15a-5p, hsa-miR-15b-5p, hsa-miR-16-1-3p, hsa-miR-16-5p, hsa-miR-17-5p, hsa-miR-181a-5p, hsa-miR-181b-5p, hsa-miR-181c-5p, hsa-miR-181d-5p, hsa-miR-182-5p, hsa-miR-183-5p, hsa-miR-184, hsa-miR-185-5p, hsa-miR-186-5p, hsa-miR-18a-3p, hsa-miR-18a-5p, hsa-miR-18b-5p, hsa-miR-191-5p, hsa-miR-192-5p, hsa-miR-193b-3p, hsa-miR-194-5p,
hsa-miR-195-5p, hsa-miR-196a-5p, hsa-miR-199a-3p, hsa-miR-19a-3p, hsa-miR-19b-1-5p, hsa-miR-19b-3p, hsa-miR-200b-3p, hsa-miR-203a-3p, hsa-miR-205-5p, hsa-miR-206, hsa-miR-208a-3p, hsa-miR-208b-3p, hsa-miR-20a-5p, hsa-miR-20b-5p, hsa-miR-21-5p, hsa-miR-210-3p, hsa-miR-212-3p, hsa-miR-214-3p, hsa-miR-215-5p, hsa-miR-216a-5p, hsa-miR-217-5p, hsa-miR-218-5p, hsa-miR-22-3p, hsa-miR-221-3p, hsa-miR-222-3p,
hsa-miR-223-3p, hsa-miR-224-5p, hsa-miR-23a-3p, hsa-miR-23b-3p, hsa-miR-24-3p, hsa-miR-25-3p, hsa-miR-26a-5p, hsa-miR-26b-5p, hsa-miR-27a-3p, hsa-miR-28-5p, hsa-miR-296-3p, hsa-miR-296-5p, hsa-miR-298, hsa-miR-299-5p, hsa-miR-29a-3p, hsa-miR-29b-3p, hsa-miR-29c-3p, hsa-miR-301b-3p, hsa-miR-302a-3p, hsa-miR-302b-3p, hsa-miR-302c-3p, hsa-miR-302d-3p, hsa-miR-30a-3p, hsa-miR-30a-5p, hsa-miR-30c-5p,
hsa-miR-30d-5p, hsa-miR-31-5p, hsa-miR-32-5p, hsa-miR-320a-3p, hsa-miR-320b, hsa-miR-324-5p, hsa-miR-328-3p, hsa-miR-330-3p, hsa-miR-330-5p, hsa-miR-331-3p, hsa-miR-335-5p, hsa-miR-338-3p, hsa-miR-340-5p, hsa-miR-345-5p, hsa-miR-346, hsa-miR-34a-5p, hsa-miR-34b-3p, hsa-miR-34b-5p, hsa-miR-34c-5p, hsa-miR-362-3p, hsa-miR-363-3p, hsa-miR-365a-3p, hsa-miR-372-3p, hsa-miR-374b-5p, hsa-miR-375-3p,
hsa-miR-376a-3p, hsa-miR-376c-3p, hsa-miR-378a-5p, hsa-miR-380-5p, hsa-miR-383-5p, hsa-miR-3929, hsa-miR-423-3p, hsa-miR-423-5p, hsa-miR-424-5p, hsa-miR-425-5p, hsa-miR-433-3p, hsa-miR-449a, hsa-miR-449b-5p, hsa-miR-451a, hsa-miR-454-3p, hsa-miR-455-3p, hsa-miR-483-5p, hsa-miR-484, hsa-miR-485-5p, hsa-miR-494-3p, hsa-miR-497-5p, hsa-miR-503-5p, hsa-miR-504-5p, hsa-miR-505-5p, hsa-miR-515-3p,
hsa-miR-519a-3p, hsa-miR-519b-3p, hsa-miR-519c-3p, hsa-miR-519d-3p, hsa-miR-519e-3p, hsa-miR-520a-3p, hsa-miR-520b-3p, hsa-miR-520h, hsa-miR-542-5p, hsa-miR-562, hsa-miR-572, hsa-miR-605-5p, hsa-miR-608, hsa-miR-612, hsa-miR-615-3p, hsa-miR-622, hsa-miR-639, hsa-miR-654-3p, hsa-miR-657, hsa-miR-675-5p, hsa-miR-7-5p, hsa-miR-708-5p, hsa-miR-744-5p, hsa-miR-766-3p, hsa-miR-769-5p,
hsa-miR-877-3p, hsa-miR-9-5p, hsa-miR-92a-3p, hsa-miR-92b-3p, hsa-miR-93-3p, hsa-miR-93-5p, hsa-miR-942-5p, hsa-miR-96-5p, hsa-miR-98-5p, hsa-miR-99a-5p
